NCIH2170_LUNG
Homo sapiens, Harmonizome dataset CCLE Cell Line Proteomics

Lung Squamous Cell Carcinoma cell line (Cancer Cell Line Encyclopedia)

Link: https://depmap.org/portal/cell_line/NCIH2170_LUNG
Set type: cell line
Association: gene-cell line associations by differential expression of genes across cell lines
Measurement: protein expression by mass spectrometry

Genes (310):
SFXN4, AURKA, CALB2, CDH17, NDST1, CD151, PRAF2, GM2A, YAE1, ZZZ3, LY6D, PLCG2, AXL, MGLL, IGF2BP1, FYTTD1, ALPP, CPAP, PTMS, BTD, CRELD1, DNM1L, CASP1, TIFA, GPAA1,
ST7, CCNB2, H1-1, SMOC1, PPP1R7, RAB29, FYRD1, SATB1, APOM, TMEM161A, KEAP1, P3H1, ATOX1, RHOF, SCN11A, FGD3, PLOD1, COL11A1, HPF1, BTF3, POLE3, COMT, CSNK1A1, KBTBD4, SAMD4B,
CCNT2, MACROH2A1, HELLS, FASN, SERPINF2, DNM2, NKAPD1, USF1, GAS2L1, ANKRD52, MED22, JAK3, EIF3K, MTFR2, KCTD5, DMXL1, MFSD11, KPNB1, XYLB, ZFTRAF1, PPP1R12A, MLF1, TMX4, ECE1, SNAP91,
H2BC14, TM2D3, RPN2, EFR3A, NAV1, NDUFB6, ZC3H14, ERCC6, PDZK1, ATP9B, CIAO3, CALD1, PLK1, MX1, MVB12A, AP1S2, ETFB, PLOD2, EIF3I, UCHL5, ARL15, ITGA1, NHSL1, UBE2B, AHR,
LETMD1, IDH3B, FN1, IVD, COX20, NEK6, TANK, FAM162A, ALDH1L1, INO80E, FBXW11, PCCB, ADH5, SYT7, GALT, NIPAL1, SMPD3, ESYT2, ARHGAP29, DHCR7, SCARB1, RHOD, WASHC2C, DIP2B, AKTIP,
PPP6R1, MCM10, FPGT, FAM241B, ELAVL1, MSL1, ZNF668, PCGF5, TSPAN10, SKP1, CDH3, LAMA4, TSPAN3, E2F5, NUCB1, SPTBN1, ZNF496, NCKIPSD, PPDPF, ACTR10, JUN, SEPTIN11, AP3B1, TSEN34, ATP1A1,
CS, MUC13, RPL22, ECM1, RTN2, HEG1, POLR2F, CMSS1, KRT18, RAE1, POLDIP2, LMBRD1, LZTR1, NUP54, PMPCB, GALE, CAPN7, OFD1, EXT1, DHX57, DSC2, LSM12, ISYNA1, MAVS, RAB30,
INF2, EPS15, TRIOBP, ORAI1, HUS1, KRT81, GPC1, QRICH1, AGPAT4, PI4K2B, HSP90AA1, MOB4, HLA-A, EIF2AK4, TCF3, MRPS26, POM121, RALGPS2, XPA, CTNND2, ARHGAP17, ITGB2, NAE1, CENPN, SQOR,
PHLDB2, DHX8, DKK1, PWWP2B, FHIP2B, SNRPF, PPP1R13L, SMC4, UTP18, CNNM4, SLC25A3, MAD2L1, FGFRL1, EMD, PFAS, ACBD5, CSF1, TAF1C, CTNNB1, TBC1D23, TCF7L2, ESF1, MAN1B1, DCPS, ETV3,
HSPA9, NCOA6, SPIN2B, CAPZB, MRPS33, PHYKPL, GALNT14, MCM6, ZNRF1, HCRT, GGCT, TMEM263, TRAPPC14, CHD9, ELOVL1, RSL1D1, SKIC3, MRPS11, KDM5C, CLASP1, SERPINB3, PFKFB4, STAT2, GLCCI1, MTRFR,
PHF10, UBE2A, AHNAK2, ZNF106, MTA1, PRRC2B, SFPQ, GPKOW, HGF, C1orf35, PSMD9, CALCOCO1, PPP2R2A, GHDC, HNRNPL, MTAP, NAA40, SAC3D1, VAV2, CPSF6, APBA1, PLG, TNPO1, RPP40, RPS6,
ALOX5, TJAP1, ADAM10, APBA3, KDM1A, MVB12B, TSPAN15, DNAL1, SULT1A1, CGGBP1, DNM1, OSBP2, NUDT22, EML5, ORC6, TCF12, LIMS1, TP53BP1, EHF, PHLDA2, TOM1L2, UBQLN3, NLN, MIA2, GOLPH3,
HNRNPR, HOMEZ, SLC7A6, DNMT1, SPART, RNF149, RENBP, IPO7, BICRAL, CAMK2G
